POLR2J2
Homo sapiens, Harmonizome dataset Pathway Commons Protein-Protein Interactions

polymerase (RNA) II (DNA directed) polypeptide J2. This gene is a member of the RNA polymerase II subunit 11 gene family, which includes three genes in a cluster on chromosome 7q22.1 and a pseudogene on chromosome 7p13. The founding member of this family, DNA directed RNA polymerase II polypeptide J, has been shown to encode a subunit of RNA polymerase II, the polymerase responsible for synthesizing messenger RNA in eukaryotes. This locus produces multiple, alternatively spliced transcripts that potentially express isoforms with distinct C-termini compared to DNA directed RNA polymerase II polypeptide J. Most or all variants are spliced to include additional non-coding exons at the 3' end which makes them candidates for nonsense-mediated decay (NMD). Consequently, it is not known if this locus expresses a protein or proteins in vivo. [provided by RefSeq, Jul 2008] (NCBI Entrez Gene Database, 246721)

Link: http://www.ncbi.nlm.nih.gov/gene/246721
Set type: interacting protein
Association: protein-protein associations from low-throughput or high-throughput protein-protein interaction data
Measurement: association by data aggregation

Genes (3):
SMAD1 TGFBR1 UBC
